# PMC6547541-13059 2019 1713 MOESM2 ESM.xlsx-Betw UP-Unnamed 24

Organism: Homo sapiens
Source: Enrichr library Rummagene signatures
Set type: gene sets mined from supplementary tables of open-access papers
Resource: https://rummagene.com/

Labelled up (85):
JAM3 NUP93 TMSB4X TNFSF13 RGMA TAF9 NPAS3 FZD8 PSMB5 PSMD4 USP2 VEGFB NCK2 NR0B1 PHGDH SNAI2 PSMC2 SLIRP TBL1X ZFP36L2 HSF4 MRPL14 MAPK12 HGF HAX1
POMC PPP4C URM1 NME2 PRKG1 NDUFB11 PHF1 ZNF385A RUNX1T1 HEY1 RPL26 DLL4 RPL4 HYAL2 PRDM1 SERPINE2 INS TEAD3 TMEM130 RHOD SLIT3 SSBP3 MAPRE3 RPS14 HCN2
RORB CREB3L1 PHB2 RPS6KA5 SLC61A1 TCF7 RPL26L1 SYT11 KIF1C PIN1 RAB26 EZH2 NME1-NME2 SUSD4 RPS21 POU2F3 GEM YBX1 VARS1 TSHZ1 LTBP1 GMNN F2R NXPH3 MYT1
NME2P1 SLC7A7 VWC2L HNF4G TCEAL1 SERINC1 TSPYL2 PSME1 TBL1Y PFN1

Study: PMC6547541
